Organism: Homo sapiens
Source: DisGeNET, all sources
Class: Disease or Syndrome

Score below 0.1, mostly text-mined (9):
- SMUG1 (single-strand-selective monofunctional uracil-DNA glycosylase 1)
- POMC (proopiomelanocortin)
- ACR (acrosin)
- EPHA2 (EPH receptor A2)
- NR5A1 (nuclear receptor subfamily 5 group A member 1)
- PCYT1A (phosphate cytidylyltransferase 1A, choline)
- CTPP
- ARMC5 (armadillo repeat containing 5)
- LINC01672 (long independently transcribed non-coding RNA 1672)

Disease: Adrenal mass
UMLS: C0342500
